# RNA helicase activity

Organism: Xenopus tropicalis
Source: Gene Ontology annotations
Aspect: molecular function
Evidence codes: IBA biological aspect of ancestor; IEA electronic annotation; IGI genetic interaction; IMP mutant phenotype; ISS sequence or structural similarity

Unwinding of an RNA helix, driven by ATP hydrolysis.

Genes annotated directly (3):
- ddx1 (DEAD/H-box helicase 1): enables, IEA; ISS; IBA
- ddx3x (DEAD-box helicase 3 X-linked): enables, IMP PMID:33318149; IGI PMID:33318149; IEA; IBA
- g3bp1 (GTPase activating protein (SH3 domain) binding protein 1): enables, IBA

Genes annotated directly: enables, IEA; IBA (29):
- ddx39a (DEAD-box helicase 39A)
- dhx9 (DEAH-box helicase 9)
- eif4a2 (eukaryotic translation initiation factor 4A2)
- ddx56 (DEAD-box helicase 56)
- ddx41 (DEAD-box helicase 41)
- ddx17 (DEAD-box helicase 17)
- ddx59 (DEAD-box helicase 59)
- ddx21 (DEAD-box helicase 21)
- dhx8 (DEAH-box helicase 8)
- skic2 (SKI2 subunit of superkiller complex)
- ddx42 (DEAD-box helicase 42)
- ddx54 (DEAD-box helicase 54)
- eif4a1 (eukaryotic translation initiation factor 4A1)
- ddx47 (DEAD-box helicase 47)
- ddx4 (DEAD-box helicase 4)
- ddx27 (DEAD-box helicase 27)
- ddx43 (DEAD-box helicase 43)
- ddx25 (DEAD-box helicase 25)
- ddx5 (DEAD-box helicase 5)
- dhx30 (DEAH-box helicase 30)
- ddx49 (DEAD-box helicase 49)
- ddx19b (DEAD-box helicase 19B)
- ddx46 (DEAD-box helicase 46)
- dhx36 (DEAH-box helicase 36)
- mtrex (Mtr4 exosome RNA helicase)
- ddx20 (DEAD-box helicase 20)
- ddx39b (DEAD-box helicase 39B)
- eif4a3 (eukaryotic translation initiation factor 4A3, gene 1)
- upf1 (UPF1 regulator of nonsense transcripts homolog)

Genes annotated directly: enables, IEA (32):
aqr, ddx10, ddx18, ddx23, ddx24, ddx31, ddx51, ddx52, ddx55, ddx6, dhx15, dhx16, dhx29, dhx32, dhx33, dhx34, dhx35, dhx38, dhx40, dhx57, dhx58, ifih1, ighmbp2, mov10, mov10l1,
rigi, snrnp200, supv3l1, tdrd12, tdrd9, XB5951253, ythdc2

Identifier: GO:0003724
Synonyms: ATP-dependent RNA helicase activity
Parent terms: is a helicase activity; is a ATP-dependent activity, acting on RNA; is a catalytic activity, acting on RNA
Child terms with annotated genes: 5'-3' RNA helicase activity (2); 3'-5' RNA helicase activity (3)
